# embryonic cranial skeleton morphogenesis

Organism: Mus musculus
Source: Gene Ontology annotations
Aspect: biological process
Evidence codes: IBA biological aspect of ancestor; IEA electronic annotation; IGI genetic interaction; IMP mutant phenotype; ISO sequence orthology; ISS sequence or structural similarity

The process in which the anatomical structures of the cranial skeleton are generated and organized during the embryonic phase.

Genes annotated directly (38):
- Pax5 (paired box 5): acts upstream of or within, IMP PMID:23349049
- Six4 (sine oculis-related homeobox 4): acts upstream of or within, IGI with Six1 PMID:20515681
- Eif4a3l2 (eukaryotic translation initiation factor 4A3 like 2): involved in, ISO
- Fgfr2 (fibroblast growth factor receptor 2): involved in, ISO
- Ift140 (intraflagellar transport 140): acts upstream of or within, IMP (occurs in embryo) PMID:23469164
- Tfap2a (transcription factor AP-2, alpha): acts upstream of or within, IMP PMID:8622765 | involved in, IMP PMID:8622766
- Tbx1 (T-box 1): acts upstream of or within, IMP PMID:15190012
- Wdr19 (WD repeat domain 19): acts upstream of or within, IMP PMID:22228095
- Six1 (sine oculis-related homeobox 1): acts upstream of or within, IGI with Six4 PMID:20515681 | involved in, IEA
- Gas1 (growth arrest specific 1): acts upstream of or within, IGI with Shh PMID:17525797; IMP PMID:17525797
- Prrx1 (paired related homeobox 1): acts upstream of or within, IMP PMID:7758948; IGI with Prrx2 PMID:9729491 | involved in, IEA
- Irx5 (Iroquois homeobox 5): involved in, IEA; ISO
- Gnas (GNAS complex locus): acts upstream of or within, IMP PMID:15797856
- Tbx15 (T-box 15): acts upstream of or within, IMP PMID:15728667
- Prrx2 (paired related homeobox 2): acts upstream of or within, IGI with Prrx1 PMID:9729491 | involved in, IEA
- Slc39a1 (solute carrier family 39 (zinc transporter), member 1): acts upstream of or within, IGI with Slc39a3 PMID:16652366; IMP PMID:16652366
- Smad3 (SMAD family member 3): acts upstream of or within, IGI with Smad2 PMID:15183723
- Runx2 (runt related transcription factor 2): acts upstream of or within, IGI with Twist2 PMID:15030764; IGI with Twist1 PMID:15030764
- Foxc2 (forkhead box C2): acts upstream of or within, IMP PMID:9106663
- Twist1 (twist basic helix-loop-helix transcription factor 1): acts upstream of or within, IGI with Runx2 PMID:15030764 | involved in, IMP PMID:8988167; IEA; ISO
- Smad2 (SMAD family member 2): acts upstream of or within, IGI with Smad3 PMID:15183723
- Setd2 (SET domain containing 2): acts upstream of or within, IMP PMID:20133625
- Tgfbr2 (transforming growth factor, beta receptor II): involved in, IMP PMID:12975342
- Mmp16 (matrix metallopeptidase 16): acts upstream of or within, IGI with Mmp14 PMID:18022611
- Wnt9b (WNT family member 9B): acts upstream of or within, IMP PMID:16054034; IMP PMID:16998816
- Dlx2 (distal-less homeobox 2): acts upstream of or within, IMP PMID:7590232
- Pdgfra (platelet derived growth factor receptor, alpha polypeptide): involved in, IMP PMID:9226440; IBA
- Eif4a3l1 (eukaryotic translation initiation factor 4A3 like 1): involved in, ISO
- Eif4a3 (eukaryotic translation initiation factor 4A3): involved in, ISS; ISO
- Grhl2 (grainyhead like transcription factor 2): acts upstream of or within, IMP PMID:21377456
- Nodal (nodal growth differentiation factor): acts upstream of or within, IMP PMID:11311163
- Tgfbr1 (transforming growth factor, beta receptor I): acts upstream of or within, IMP PMID:16806156
- Bmp4 (bone morphogenetic protein 4): acts upstream of or within, IMP PMID:9268572
- Twist2 (twist basic helix-loop-helix transcription factor 2): acts upstream of or within, IGI with Runx2 PMID:15030764
- Nipbl (NIPBL cohesin loading factor): acts upstream of or within, IMP PMID:19763162
- Slc39a3 (solute carrier family 39 (zinc transporter), member 3): acts upstream of or within, IGI with Slc39a1 PMID:16652366
- Mmp14 (matrix metallopeptidase 14 (membrane-inserted)): acts upstream of or within, IGI with Mmp16 PMID:18022611
- Six2 (sine oculis-related homeobox 2): acts upstream of or within, IMP PMID:20515681 | involved in, IEA

Further genes annotated to more specific terms (15):
Gli3, Fgf8, Ndst1, Chst11, Mef2c, Tulp3, Tgfb2, Lhx1, Hoxa2, Fuz, Hoxa1, Mthfd1l, Tgfb3, Med12, Rdh10

Identifier: GO:0048701
Synonyms: embryonic cranium morphogenesis
Parent terms: is a embryonic skeletal system morphogenesis; part of cranial skeletal system development
Child terms with annotated genes: embryonic neurocranium morphogenesis (10); embryonic viscerocranium morphogenesis (10)
